Organism: Mus musculus
Source: miEAA, GO Annotations indirect mature

microRNAs (15):
- mmu-miR-126a-5p
- mmu-miR-133a-3p
- mmu-miR-15a-5p
- mmu-miR-17-5p
- mmu-miR-1a-3p
- mmu-miR-206-3p
- mmu-miR-26a-5p
- mmu-miR-301b-3p
- mmu-miR-30e-5p
- mmu-miR-340-5p
- mmu-miR-3473d
- mmu-miR-362-5p
- mmu-miR-674-5p
- mmu-miR-7b-5p
- mmu-miR-881-3p

microRNA set: DNA-directed DNA polymerase activity (GO:0003887)
